# recruitment

Organism: Homo sapiens
Source: Harmonizome dataset Phosphosite Textmining Biological Term Annotations
Set type: biological term
Association: protein-biological term associations by occurrence of biological term in abstracts of publications describing phosphosite on protein
Measurement: association by text-mining

Genes (534):
CEBPB, IQGAP2, RPS6KA3, TLR4, CSK, CLEC12B, INCENP, CBX1, VAV1, MCM2, MYL9, PRKCE, FOS, AKT1, HSP90AB1, PDPK1, PARP1, FES, CD200R1, OCLN, FCER1G, PAK2, ZBTB17, CACNA1B, CCR7,
YES1, KCNK18, PRKCB, CREB1, PRKCD, SP7, NANOG, AHR, TACC3, IKBKB, L1CAM, PTPN7, AP2M1, TRIP6, DYNC1I2, TSC2, BANP, ZFP36L1, CDK9, TRAF1, SREBF2, AICDA, CENPT, PTPN11, CIITA,
CENPU, GRIA1, H3-3A, CRKL, NR1H4, GSK3A, STAT4, BAIAP2, IFIH1, BRAF, AATF, PTGER4, EIF4G1, JAM2, RELA, ENG, ATP1A1, JAK1, CDCA2, FGFR1, TOB2, IRAK4, FOXO1, GTF2B, DLGAP1,
CAMK1, DVL2, SSTR5, CSF1R, SH3PXD2A, NPY1R, AP4E1, CDC20, RNF40, H3C1, NFKB2, PPP1R12A, RAPH1, PTK2, ETV6, MEF2C, EPHA3, SNCA, ETS2, PPARGC1A, IL2RB, BRCA1, PRKDC, BAK1, NUP210,
CLASP2, GABBR2, NOX4, ADD1, CDC25B, CSF2RB, JAK2, MVB12A, PFKFB2, NPHS1, KLF4, RPA2, PRLR, GAPDH, MYC, NRIP1, ESR1, CASP8, H2AC13, UIMC1, MS4A2, VAMP4, SH3GLB1, ACD, ERBB3,
DLG4, PTPN6, CERT1, PRKCQ, AKAP1, DNM1L, LY9, FGFR2, PLXNB1, EPHB1, SREBF1, CBX3, TLR5, CAMK2B, RHOA, PDE4D, TRIM28, H2AX, NBN, PLK1, FRS2, MAFA, RNF20, NR0B2, KIF23,
SSTR2, SIGLEC10, CASP9, CHEK2, NCOA6, SMAD3, FOXC2, FOXM1, LCP2, SIT1, DGKA, LNPEP, SLAMF1, THRB, TLE1, DNM2, CD84, ADRB2, ABI1, TBC1D4, HRAS, POLR2A, CREM, ULK1, E2F4,
PKMYT1, RBL1, CYTH1, ITGB2, CD226, AQP2, NEDD1, ARRB1, HDAC2, OPRD1, AGTR1, SYNJ1, F3, ODF2, SMAD2, PLD2, GPSM2, JUN, WASF2, DISC1, RAD9A, VASP, CD5, PCNT, MAPK7,
MAPK8, CCKBR, NCOR2, KDR, FOXO3, PLCG1, NSD2, GCM1, DNM1, PTPRA, CLTC, SOX9, MAPK8IP1, GTF2I, DAB1, EYA3, HNRNPD, CCR5, ROR2, PRKD1, KIT, MET, STK11, IGF1R, ACACA,
CHUK, PIKFYVE, CDK1, HEXIM1, BUB1B, CYTH3, TOPBP1, NFKBIA, MTOR, PCBP1, DUSP3, LAIR1, ATF1, LIG1, LYN, NDEL1, ZWINT, MAP3K14, BMX, EEA1, MAPK1, LCK, VIM, SETDB1, PITPNC1,
AJUBA, SYN1, NGFR, AANAT, ATG13, NR1H2, BCL10, SIPA1L1, MCAM, TP53, USP8, FLT4, HMGN1, VAV3, CDK5, SMAD1, MAVS, SLC4A1, INSR, CD300LF, KLC1, EIF4E, RB1, CDC25A, EFNB1,
SFPQ, CTTN, NR2C1, KIDINS220, CD22, CD19, EPB41, SOCS3, BRF1, CD3E, BORA, MAP1LC3A, PPP1R9A, MARCKSL1, MAPT, SDC1, PXN, BUB1, GIT2, MAPK9, ITGA4, RXRA, IL7R, UBTF, HLTF,
M6PR, ZAP70, PRKCZ, STAT5B, MUC1, NUCLEOLIN, AKAP13, SPSB1, SIRPA, CDT1, MAP2K1, SH3BP2, TP53BP1, STXBP4, OPRM1, SP1, XRCC1, TIRAP, HDAC1, KRT8, MST1R, PRKCI, SPRY2, DAPP1, MAPK14,
SUGT1, AR, FCGR2A, SHC1, MAP3K7, ITGB3BP, IRS4, MPZL1, PRKCA, IRAK1, LAT, DOK7, AMPH, WWOX, E2F5, SMC1A, OSBP, CBL, EP300, STAT1, HIF1A, SMARCD3, APLF, FUS, KDELR1,
CREBBP, PIK3R1, HCRTR1, GRK2, GABRG2, PIP5K1C, PLCG2, IRS1, SCN1B, PTEN, KRAS, PGR, PAK1, H2BC3, DRG1, SNAP25, MYLK, RPS6KA1, LILRB2, NOS3, FCRL3, MFN2, NTRK1, FOXL2, NHEJ1,
CTLA4, CD36, HDAC4, CD79A, CSF3R, ZNHIT1, GSK3B, NR1H3, RAF1, PIDD1, ACP1, ANXA1, C3AR1, MEF2D, NR2C2, EPAS1, USF1, RBL2, PRKAA1, ATF2, TAB2, CAV1, FYN, GAB1, TTC5,
BAD, SNX18, PEA15, RARA, PINK1, TOB1, LEPR, ATR, RPS6KA5, RPS6KB1, ERBB2, OSMR, NUMB, APAF1, RASSF1, STK38, OPRK1, DRD4, ZIC2, EGFR, ELAVL1, CETN2, KIR2DL1, NLGN1, LRP6,
MEX3B, STAT3, STK16, CTBP1, CORO7, HTR1A, TIAM1, DYNLT1, TOP2A, PPARG, ATM, CLIP1, RAB3IP, MYH9, CDC37, ZFP36, H3-3B, STAT5A, PDHA1, CRHR1, DOK1, YY1, AP2B1, RPS6, NUMBL,
XRCC6, TAL1, SMARCC2, NCOA2, CD4, PSMC5, PTK2B, GNAI2, GP1BA, RET, XPO1, TTK, RAD51, MUSK, VCP, EIF4G3, MDM2, GAB2, DLGAP5, YWHAZ, H2BC15, PKD2, ARFIP1, CD33, NR5A1,
NFKB1, CALY, RPS6KA2, TJP1, PIK3AP1, MAPK3, TP63, RBSN, GUCY1B1, ADD2, RACGAP1, MSN, IL6ST, FLT3, SYK, EPHB2, PDGFRA, EZR, CAMK2A, EPOR, GRM1, VCL, BCL2, CEP164, NR3C1,
RACK1, GPHN, RIGI, CTNNB1, DOK2, F11R, SRC, HCLS1, CYTH2, TRAF2, CHEK1, ESR2, EZH2, MC4R, GATA4, PAG1, CD28, PECAM1, RIMS1, MAF, IFNAR1, ITGB4, FYB1, EIF4EBP1, STMN1,
CACNG2, ARHGEF2, UPF1, NOL3, LEF1, MAP4K1, RAD17, CARD11, PDGFRB
